# abnormal l4 dorsal root ganglion morphology

Organism: Mus musculus (genes given as human orthologs)
Source: Harmonizome dataset MPO Gene-Phenotype Associations
Set type: phenotype
Association: gene-phenotype associations from phenotyping studies of knockout mice
Measurement: association by various assays depending on phenotype

any structural anomaly of the group of nerve cell bodies located on the dorsal spinal roots within the vertebral column at the level of the fourth lumbar vertebra (Mammalian Phenotype Ontology, MP_0001019)

Genes (7):
GAL, NTF4, NGFR, NTF3, NTRK2, GDF15, BDNF

Link: http://www.informatics.jax.org/searches/Phat.cgi?id=MP:0001019
